microRNA set: ARPC4
Species: Homo sapiens
Database: miEAA, NPInter mature

microRNAs (38):
hsa-miR-422a hsa-miR-1825 hsa-miR-641 hsa-miR-4311 hsa-miR-3177-3p hsa-miR-4270 hsa-miR-34b-3p hsa-miR-3133 hsa-miR-149-3p hsa-miR-582-3p hsa-miR-3173-3p hsa-miR-634 hsa-miR-2115-3p hsa-miR-3151-5p hsa-miR-154-3p hsa-miR-323a-3p hsa-miR-29b-2-5p hsa-miR-409-3p hsa-miR-940 hsa-miR-3120-3p hsa-miR-1321 hsa-miR-139-3p hsa-miR-548u hsa-miR-328-3p hsa-miR-4252
hsa-miR-320e hsa-miR-548v hsa-miR-4278 hsa-miR-377-3p hsa-miR-510-5p hsa-miR-505-3p hsa-miR-4269 hsa-miR-1291 hsa-miR-4323 hsa-miR-600 hsa-miR-3192-5p hsa-miR-3188 hsa-miR-1237-3p
